# PMC6484770-41388 2018 602 MOESM5 ESM.xlsx-up P53 Vs con-Unnamed 1

Organism: Homo sapiens
Source: Enrichr library Rummagene signatures
Set type: gene sets mined from supplementary tables of open-access papers
Resource: https://rummagene.com/

Labelled up (531):
AARSD1, ACLY, ACSL4, ADD1, ADGRD1, AEN, AFDN, AFMID, AIFM1, AKAP12, AKAP7, AKT1, AKT1S1, ALKBH8, AMACR, AMOTL2, ANKRD50, ANO10, ANXA3, ANXA7, AP3M1, APC, APOL1, APOL2, ARHGAP28,
ARHGAP35, ARHGEF10, ARHGEF16, ARL6IP1, ARPC5, ARSG, ASH2L, ATG4C, ATP5PO, ATP6V1D, ATP8A1, ATXN1, BAZ2A, BCL2L11, BCR, BEND6, BIN3, BLM, BRD1, BRD8, BRD9, BRF1, BROX, BRWD1, BTN2A1,
BTN2A2, BTN2A3P, C1QTNF6, CAB39, CACNB3, CADM1, CAMTA1, CARHSP1, CBFA2T2, CBY1, CCDC106, CCDC12, CCDC85C, CCT7, CD55, CD99, CDC123, CDIP1, CDK16, CDK17, CDK6, CEBPZOS, CENPL, CEP250, CEP43,
CEP57L1, CERCAM, CFAP20DC, CFL1, CGGBP1, CHIC2, CHMP3, CIBAR1, CIRBP, CLASP2, CLCN3, CLINT1, CLIP1, CLN8, CLTC, CMTM3, CNOT8, CNTNAP3, CNTNAP3B, CNTNAP3C, COPA, COPZ1, COQ8A, COTL1, CPSF7,
CRB3, CREB3L1, CSF2RA, CSTPP1, CTDNEP1, CTDP1, CXXC5, CYRIB, DAB2, DAD1, DAP3, DAZAP2, DCLRE1A, DCP2, DCTN2, DCUN1D1, DCUN1D4, DDAH1, DDRGK1, DECR2, DEDD, DEGS1, DENND3, DHCR7, DIO2,
DLG1, DLG5, DMAC2, DNAJA3, DNAJC16, DNAJC7, DNASE1L1, DNASE1L2, DOCK6, DPP9, DR1, DRG2, DST, DUS1L, ECHDC1, ECSIT, EDAR, EEIG1, EHBP1, EHMT1, EIF2B3, EIF3B, EIF3G, EIF4G1, EIF4H,
EML4, EPB41L2, EPM2A, ERCC5, EZH1, FADS2, FADS3, FAM217B, FANCL, FASTK, FDPS, FGFR3, FHIP1A, FKBP9, FLYWCH2, FOSB, GABARAPL1, GABARAPL3, GALK2, GAPDH, GAS2L1, GCA, GFM2, GLOD4, GOLGA4,
GOLM1, GPI, GPR161, GPT2, GRAMD1A, GRN, GRSF1, GSTCD, HABP4, HBS1L, HDLBP, HERPUD1, HIGD1A, HINFP, HIVEP1, HMGB1, HMGXB3, HMOX2, HNF4A, HNRNPLL, HSF4, HSPD1, IER3IP1, IFT122, IFT46,
IFT81, IMMP2L, IMPA1, IMPACT, IMPDH2, INO80E, INTS12, INTS14, INTS9, IPO8, IST1, ITGB5, JADE1, KANK1, KANSL1L, KATNA1, KDM3A, KDM4C, KDM5B, KDM5C, KIAA0040, KIAA0232, KIAA0319L, KIF20A, KLHL13,
KLK5, KRABD3, KTN1, LAMB1, LBHD1, LBR, LCN10, LLGL2, LONP1, LRBA, LRCH3, LRIF1, LRRC20, MAEA, MAN2A2, MAN2C1, MAPK14, MAPRE2, MARCHF7, MARK2, MATR3, MAZ, MBNL3, MBTD1, MED29,
MEN1, METTL25B, MGST2, MIER3, MINPP1, MKLN1, MLH1, MNDA, MOGS, MOSPD2, MRPL10, MRPS25, MSANTD3, MSRB3, MTA3, MTF2, MTHFD1, MTHFR, MTMR2, MXRA7, NAA60, NAB1, NAP1L4, NAV1, NBR1,
NCDN, NCEH1, NDE1, NEK1, NFAT5, NFIA, NFIB, NFU1, NGLY1, NKIRAS2, NME6, NPTN, NR3C1, NRBP1, NRP1, NSD2, NUDT4, NUP93, NUP98, NUTF2, OGG1, OSBPL2, P3H2, PABPC1, PABPC3,
PAICS, PALLD, PALS1, PAM, PAPLN, PARD3, PBX1, PCBP2, PCCB, PCGF6, PCYT1A, PDGFD, PDPR, PDS5A, PHB2, PHF23, PHF3, PIEZO1, PIGB, PIGW, PIP4P1, PLCB3, PLCL2, PLOD1, PLS1,
PMF1, PMF1-BGLAP, POGLUT3, POLK, POLL, PORCN, PPARD, PPM1B, PPME1, PPP3CB, PPWD1, PRMT2, PRORP, PRPF31, PRR5L, PRRC2C, PRXL2B, PSMC4, PSMD12, PSMD4, PSPH, PTBP1, PTGES3L-AARSD1, PTK2, PTK7,
PTOV1, PTPRG, PYCR1, PYHIN1, R3HCC1L, RAB34, RABEPK, RABGAP1L, RACK1, RANGRF, RARA, RBM28, RBM7, RBPJ, RCAN1, REST, RFX3, RNF103-CHMP3, RNF13, RNPS1, RPA3, RPP38, RPS6KB1, S100A10, SAP18,
SCARB1, SCNN1A, SCRIB, SDC1, SEC24B, SEMA3B, SEPHS1, SEPTIN10, SEPTIN9, SETD7, SEZ6L2, SGCE, SH2B2, SH3GLB2, SHLD2, SIN3A, SIX5, SLC12A4, SLC16A5, SLC1A4, SLC25A37, SLC25A39, SLC30A6, SLC36A1, SLC37A3,
SLC39A10, SLC41A3, SLC50A1, SLC71A2, SLIRP, SMARCD2, SMC2, SMIM29, SMTN, SNAPC5, SPDL1, SPIDR, SPOCK1, SPOP, SRP14, SRP54, STAT5A, STK24, STK26, STK38L, STK4, STMN1, STOX1, STXBP6, SUCLA2,
SUGP1, SUGT1, SUPT5H, TADA3, TAF15, TAF4, TANK, TASOR2, TAX1BP1, TBC1D2, TBC1D8B, TCAIM, TCEA1, TCEA3, TCEANC, TCF25, TCN2, TEAD4, TFPT, TGFBR1, THOC3, THUMPD3, THYN1, TIMCC, TLK1,
TMBIM1, TMCC1, TMEM106B, TMEM106C, TMEM131L, TMEM205, TMEM209, TOMM7, TP53INP2, TPRG1L, TPT1, TPT1P8, TRAPPC1, TRAPPC13, TRIM26, TRIM41, TRMO, TRRAP, TSACC, TSC22D3, TSEN15, TSPAN4, TTI2, TUBA1B, TVP23B,
TVP23C, TVP23C-CDRT4, TWF1, TXNRD2, UBE2E1, UBE2E3, UBE2V2, UBE3A, UBE4B, UBN1, UBR5, UNKL, UQCC1, USP28, VASH2, VDAC2, VRK2, WAC, WASHC3, WIPI2, WIZ, WNK2, XPO6, YAP1, YBEY,
YME1L1, YWHAB, YWHAZ, ZBTB46, ZC3H12C, ZDHHC16, ZER1, ZFAND1, ZFYVE19, ZMYND11, ZMYND8, ZNF143, ZNF148, ZNF18, ZNF2, ZNF219, ZNF275, ZNF286A, ZNF286B, ZNF324, ZNF324B, ZNF385A, ZNF395, ZNF569, ZNF607,
ZNF618, ZNF638, ZNF692, ZNF706, ZNF821, ZWINT

Study: PMC6484770
